# GOBP_REGULATION_OF_LIPID_BIOSYNTHETIC_PROCESS

Organism: Mus musculus
Source: MSigDB 2026.2.Mm, GO biological process

regulation of lipid biosynthetic process

Members (246):
Abca2, Abca3, Abcd1, Abcd2, Abcg1, Abcg4, Abhd6, Acadl, Acadvl, Acsl3, Acsl5, Adgrf5, Adora2b, Agt, Akr1c18, Akt1, Angptl4, Anxa1, Apoa4, Apoa5, Apob, Apoc1, Apoc2, Apoc3, Apoe,
Aqp8, Armc5, Asah1, Asxl3, Atg7, Atp1a1, Avil, Avp, Avpr1a, Bglap, Bglap2, Bmp2, Bmp5, Bmp6, Brca1, Bscl2, C3, Capn2, Cartpt, Ccdc3, Ccn1, Cd74, Ceacam1, Ceacam2, Ces1a,
Ces1e, Ces1f, Ces1g, Cga, Chlsn, Chp1, Clcn2, Cmtm2a, Cnep1r1, Cop1, Creb1, Crebl2, Ctdnep1, Cyp17a1, Cyp7a1, Dab2, Dcaf5, Ddx20, Dgat1, Dgat2, Dgkh, Dgkq, Dhcr7, Dhh, Dkk3,
Dkkl1, Edn1, Edn2, Egr1, Eif6, Elovl5, Enpp7, Erbb4, Erlin1, Erlin2, Fabp3, Fabp5, Fam120a, Fancd2os, Fdps, Fgf1, Fgf15, Fgfr4, Fshb, Gfi1, Ggcx, Gh, Gip, Gltp, Gnai1,
Gpam, Gper1, Gpihbp1, Gpld1, Gpr146, Gprc6a, H6pd, Hnf4a, Hrh1, Hsd17b13, Htr2a, Htr2b, Htr2c, Idh1, Idi2, Ifng, Igf1, Igf1r, Igf2, Igfbp7, Il1a, Il1b, Insig1, Insig2, Kat2b,
Kat5, Kif12, Klhl25, Kpnb1, Ldlr, Lep, Lhcgr, Lpcat1, Lpcat3, Lpgat1, Lpin1, Malrd1, Mapk1, Mapk9, Marchf6, Mbtps1, Mbtps2, Mc2r, Mfsd2a, Mid1ip1, Mlst8, Mlxipl, Mtor, Mup1, Mup11,
Mup2, Mup3, Mup4, Mup5, Nfkb1, Nme1, Nme2, Npy1r, Nr0b1, Nr1d1, Nr1h2, Nr1h3, Nr1h4, Nr3c1, Nr5a2, Obp2a, Ormdl1, Ormdl2, Ormdl3, Paqr3, Paqr4, Pck1, Pcx, Pde8b, Pdgfa,
Pdgfb, Pdk4, Pex2, Pibf1, Pitpnm1, Pitpnm2, Pla2g3, Pla2g4a, Pla2g6, Plaa, Plch2, Plin5, Pomc, Por, Ppara, Ppargc1a, Prkaca, Prkcd, Prkg1, Prmt3, Prox1, Ptgs2, Qki, Rab38, Rdh1,
Rdh10, Rdh16, Rdh16f2, Rdh19, Rdh9, Rest, Rgn, Rptor, Samd8, Scap, Scarb1, Scp2, Sec14l2, Serpina12, Sf1, Sgms1, Sik1, Sirt1, Sirt2, Sirt3, Sirt4, Slc27a1, Slc45a3, Smpd3, Snai1,
Snai2, Sorbs1, Sphk1, Sphk2, Srebf1, Srebf2, Srsf1, Star, Stard4, Tcf7l2, Thrsp, Tmx1, Tnf, Trex1, Trib3, Tspo, Ubr4, Wdtc1, Wnt4, Zbtb20, Zfp750

Exact source: GO:0046890
